Organism: Homo sapiens
Source: ChEA3 tissue library, pancreas
Content: genes co-expressed with the factor in samples of this tissue

Co-expressed genes (300):
AC079150.2, GEMIN8P3, NDUFB1P2, RP11-404K5.1, RP11-599B13.6, CD72, GCGR, ROMO1, RP11-1134I14.4, MBLAC1, RP11-46H11.2, TMEM238, MIF, C2CD4B, NANOS3, RP11-545G3.2, PEMT, ID1, NDUFA13, RPL21P122, MAP1LC3A, PIN1, TZMP1, FAM27B, CCDC179,
TMEM37, PPP1R35, DNLZ, DIPK1B, NDUFA3, RTL8A, RP11-760D2.12, RNASEK, GAGE12B, METRN, RP11-108K3.5, THA1P, GADD45G, CTD-3141N22.1, AC073264.6, TMEM205, SAMD11, H3P6, GPR6, RP11-163G10.4, SSR4, SELENOW, CPNE9, AP005242.1, SCAND1,
RP11-586D5.3, GPX4, RP11-111F5.1, TMEM61, CDC34, NDUFS5P5, AC007325.4, RTL8C, RP11-576C12.1, C19orf81, RAB26, GPSM1, PHPT1, CEBPD, CCDC124, CRLF1, RP11-290I21.2, SMIM18, RASD1, RAB24, RP11-318K12.3, RP11-486M3.3, TPGS1, KISS1R, LMO1,
SHISA8, TBCB, NICOL1, MRPL33, ECEL1, RBP4, PRDX2, CTB-51E13.1, MTND4LP31, AGPAT2, RP1-127B20.4, RP11-491H9.3, RPS27P18, NDUFC1, SAP30, DHRS2, TSR3, AC002398.9, UBL5, RP11-377K22.2, NDUFA11, COX7A1, AL662852.1, AL929561.1, BX248413.1,
CR388407.1, CR547123.1, CR933783.1, LL22NC03-23C6.15, ATF4P1, ATF4P2, PRDX5, RP11-169K19.1, LL0XNC01-73E8.1, DBI, PCSK1N, WDR25, C1QL1, TECR, ECRG4, COPS9, ARF5, RP11-662I13.1, IL17RB, AC007326.9, HCRT, CCDC12, RP11-3K24.1, CIB1, GNG5B,
KRTAP16-1, RPL37P21, CCS, PEX11G, AC019181.3, RANGRF, CTC-209L16.1, LIN7B, RP4-687K1.2, FAM89B, AC004967.7, CYB561D2, DYNLL1P1, AC009500.2, CHMP2A, ARL6IP4, AJ239318.1, ECI1, TNFRSF12A, NDUFB8, NDUFA5P9, RP11-363I22.3, GADD45GIP1, SPAG4, FTH1P24,
GJE1, MDH2, ARL16, COMTD1, AC068724.1, OAZ1, COX6A1, RP11-301G23.1, DDRGK1, GPS2, SPINT3, CTC-435M10.3, SUMO2P2, FBXL15, GFRA4, IFT25, TMA7, RP11-136I14.3, MRPL23, SERF2, STYXL1, BOLA2B, SOCS1, RP11-483E23.7, REM2,
TGFBR3L, ATP5ME, AC005740.3, OR11Q1P, NLRP1, SELENOWP1, RP11-166B2.9, RP11-680G24.7, RP11-958N24.4, B9D2, COX17, TIMM17B, RP4-785J1.1, RP5-1147A1.1, COX6C, PIH1D1, ZNF580, AP000857.2, SELENOH, TRIR, PRAF2, COA3, AC000095.12, TMEM160, NDUFS7,
MZT2B, ARL4D, AC079907.1, PET100, TSTD1, DBIP1, RP1-232L24.1, KCNG2, FFAR1, NDUFB7, AL139333.1, OLIG1, KRTCAP2, NDUFAF3, LINC00674, RP11-678B3.1, UBE2V2P2, STX16-NPEPL1, TMPRSS6, NDUFB2, OR4A42P, BBLN, IFI27L2, CUTA, SELENOM,
EIF1P5, DPM3, KRT10, AC004854.5, RP11-21C4.4, MTLN, TMEM179B, RP11-208G20.2, ENDOG, TTC36, MICOS13, RTL8B, RP11-452J6.2, CHLSN, CHST8, RPL39P25, RP11-147B8.4, CRIP2, ATP5F1D, ATP6V0B, SPAG7, AC097359.2, MRPL28, RP11-299J3.6, RP11-204M4.1,
CLDN3, NDUFA1, CTD-2290C23.1, CH507-216K13.1, F12, SF3B5, COX5B, ATP5IF1, HSPB2, BORCS6, OVCA2, COX7A2P2, LRFN2, RP11-465I4.3, ELOF1, EDF1, AC007326.12, BOLA2P3, RP11-386M24.4, DYNLRB1, SDHAF1, FXYD2, SERF1B, POLR2I, SMIM29,
TAS2R10, RPS3AP3, CCR10, ETDB, STX8, RP11-638L3.2, NPPC, AURKAIP1, ATP5MC2P3, NDUFA7, CFAP95, NPM1P40, SMIM22, MTND2P17, SNRNP27, TAS2R39, JUNB, RP1-263J7.2, OR4N5, HMGN2P9, DYNLL1, RP11-109L13.5, TIMP1, ZNF446, B3GNT8

Transcription factor: HSFX2 (heat shock transcription factor family, X-linked 2)
